Regulator: ZBTB17 (zinc finger and BTB domain containing 17)
Species: Homo sapiens
Database: RegNetwork

Targets (2):
- CDKN1A (cyclin dependent kinase inhibitor 1A)
- CDKN2B (cyclin dependent kinase inhibitor 2B)
